# PAX7 (paired box 7)

Organism: Homo sapiens
Source: DoRothEA, low-confidence levels D and E
Confidence scale: A (highest, curated) to E (lowest, predicted from motifs or co-expression)

Confidence E, positive mode of regulation (177):
WAPL, ZBTB20, RAB4B, GFI1, BCAS4, PRRC2C, CD320, CNTN5, KAT14, KRTAP21-1, MCF2L2, ARPP21, GOLGA8N, OR10A5, KIAA0753, TBC1D5, CLEC4C, MEIOB, ARHGAP35, RPP30, DCPH1, OR4K14, RTCA, EPHB1, SIN3A,
SDHA, MYH15, SENP1, TRMU, POSTN, PTX4, PAK6, CCNB1IP1, GOLGA8O, OR8U1, MORC4, PDE4B, CASP7, SIGLEC10, GOLGA8M, ZFY, MPV17L, RIMS1, JAM3, GOLGA8H, MAP3K5, OR6N1, ADGRF5, EML4, GOLGA8R,
OR4L1, MID1, ANGPTL6, ENTPD6, APOOL, WDHD1, KIR2DS4, PELI1, KIAA1217, FAM240A, ABCA4, TMEM221, DNAJC1, ELAC2, SOSTDC1, NUBP1, DIAPH3, SLCO1A2, LHX9, TSLIG3A, SNX31, RABGGTB, AMY2B, PPP2R5A, LMNTD1,
TCHH, PDCD7, SLF2, SALL1, MXD1, RAPGEF3, FUT2, MTHFR, AMBN, ATF6B, RPP25, VEZT, MAP4, TEX47, OR2AK2, ACSS1, CAPN3, ADGRE2, PRRG4, DEFB114, COX10, LYRM7, SLC52A1, KLB, KIR2DS3,
TPX2, FCGRT, CCDC116, ALG14, PIERCE2, OSBPL1A, NANS, GRIK1, GRWD1, CADM2, TBC1D2B, UBAP1, SULT1A1, MAEL, C8B, BNIP3L, OR2AT4, NIPSNAP3A, GRM5, SNRNP40, UNC5D, SPIN2B, ATP6AP2, GC, TMEM232,
SYTL3, PRKG1, CARF, WTAP, EPCAM, PYGO2, COQ8B, TRIP4, CHRNA4, ADCY6, GOLGA8J, TTN, CLEC17A, RYR1, HIF1AN, MGAT4C, BFAR, IQGAP2, DONSON, BATF2, KRT23, SYTL4, EEA1, LBX1, FCRL2,
RFTN1, FITM2, ALKBH8, LYG2, ACER2, NPLOC4, GARRE1, MOGS, LRTM3, TGM5, CCL5, COX7B2, XPOT, IKZF2, ARMC3, SEC16B, SMARCAD1, RABEP2, OGDHL, ATOSA, PRDX1, ERCC6L2, TMEM236, ZNF541, OR7C2,
TBCK, MRPS35
